GNF-5837
Homo sapiens, Probes & Drugs

Targets (28):
- ABL1 (ABL proto-oncogene 1, non-receptor tyrosine kinase): cellular pActivity 5.09
- ALK (ALK receptor tyrosine kinase): cellular pActivity 5.32
- BMX (BMX non-receptor tyrosine kinase): cellular pActivity 5.17
- CSF1R (colony stimulating factor 1 receptor): cellular pActivity 5.4
- EPHA3 (EPH receptor A3): cellular pActivity 5.23
- EPHB2 (EPH receptor B2): cellular pActivity 5.24
- FGFR3 (fibroblast growth factor receptor 3): cellular pActivity 5.03
- FGFR4 (fibroblast growth factor receptor 4): cellular pActivity 5.16
- FGR (FGR proto-oncogene, Src family tyrosine kinase): cellular pActivity 5.44
- FLT1 (fms related receptor tyrosine kinase 1): cellular pActivity 5.36
- FLT3 (fms related receptor tyrosine kinase 3): cellular pActivity 5.29
- IGF1R (insulin like growth factor 1 receptor): cellular pActivity 5.12
- INSR (insulin receptor): cellular pActivity 5.1
- JAK2 (Janus kinase 2): cellular pActivity 5.54
- KIT (KIT proto-oncogene, receptor tyrosine kinase): cellular pActivity 6.02
- LYN (LYN proto-oncogene, Src family tyrosine kinase): cellular pActivity 5.14
- MAPK9 (mitogen-activated protein kinase 9): cellular pActivity 5.54
- MET (MET proto-oncogene, receptor tyrosine kinase): cellular pActivity 5.24
- MST1R (macrophage stimulating 1 receptor): cellular pActivity 5.33
- NTRK1 (neurotrophic receptor tyrosine kinase 1): inhibitor; biochemical pActivity 7.96; cellular pActivity 7.35
- NTRK2 (neurotrophic receptor tyrosine kinase 2): inhibitor; biochemical pActivity 8.05; cellular pActivity 8.05
- NTRK3 (neurotrophic receptor tyrosine kinase 3): inhibitor; biochemical pActivity 8.15; cellular pActivity 8.15
- PDGFRB (platelet derived growth factor receptor beta): cellular pActivity 6.06
- RET (ret proto-oncogene): cellular pActivity 5.28
- ROS1 (ROS proto-oncogene 1, receptor tyrosine kinase): cellular pActivity 5.22
- SRC (SRC proto-oncogene, non-receptor tyrosine kinase): cellular pActivity 5.14
- TIE1 (tyrosine kinase with immunoglobulin like and EGF like domains 1): cellular pActivity 5.24
- ZAP70 (zeta chain of T cell receptor associated protein kinase 70): cellular pActivity 5.33
